Gene list: KRT7
Species: Homo sapiens
Database: Enrichr library Transcription Factor PPIs
Set type: proteins that physically interact with the named protein or belong to its complex

Genes (19):
- ATF2 (activating transcription factor 2)
- ATF7IP (activating transcription factor 7 interacting protein)
- COG3 (component of oligomeric golgi complex 3)
- COG7 (component of oligomeric golgi complex 7)
- DIDO1 (death inducer-obliterator 1)
- EGFR (epidermal growth factor receptor)
- EIF3A (eukaryotic translation initiation factor 3 subunit A)
- ERLIN2 (ER lipid raft associated 2)
- GRB2 (growth factor receptor bound protein 2)
- HSPA1A (heat shock protein family A (Hsp70) member 1A)
- HSPA1B (heat shock protein family A (Hsp70) member 1B)
- IGHG1 (immunoglobulin heavy constant gamma 1 (G1m marker))
- KRT13 (keratin 13)
- KRT17 (keratin 17)
- KRT27 (keratin 27)
- LAPTM5 (lysosomal protein transmembrane 5)
- NPHP4 (nephrocystin 4)
- PCNA (proliferating cell nuclear antigen)
- UBC (ubiquitin C)
